Phenotype: Dilatation of the renal pelvis
Species: Homo sapiens
Database: Human Phenotype Ontology gene annotations
Description: The presence of dilatation of the renal pelvis.
Identifier: HP:0010946
Parent terms: is a Abnormal renal pelvis morphology
Child terms with annotated genes: Hydronephrosis (282)

Genes with this phenotype in their diseases (30):
- SOS2 (SOS Ras/Rho guanine nucleotide exchange factor 2): Noonan syndrome (ORPHA:648, occasional)
- HNRNPK (heterogeneous nuclear ribonucleoprotein K): Au-Kline syndrome (OMIM:616580, 1/2)
- PI4KA (phosphatidylinositol 4-kinase alpha): Gastrointestinal Defects and Immunodeficiency Syndrome 2 (OMIM:619708, 2/14)
- CILK1 (ciliogenesis associated kinase 1): Cranioectodermal dysplasia 6 (OMIM:621337, 3/5)
- RASA2 (RAS p21 protein activator 2): Noonan syndrome (ORPHA:648, occasional)
- SOS1 (SOS Ras/Rac guanine nucleotide exchange factor 1): Noonan syndrome (ORPHA:648, occasional)
- BBS2 (Bardet-Biedl syndrome 2): Bardet-Biedl syndrome 2 (OMIM:615981, 1/1)
- LZTR1 (leucine zipper like post translational regulator 1): Noonan syndrome (ORPHA:648, occasional)
- DBR1 (debranching RNA lariats 1): xerosis and growth failure with immune and pulmonary dysfunction syndrome (OMIM:620510, 1/4)
- MRAS (muscle RAS oncogene homolog): Noonan syndrome (ORPHA:648, occasional)
- FOXF1 (forkhead box F1): alveolar capillary dysplasia with misalignment of pulmonary veins (OMIM:265380, 3/14)
- CBL (Cbl proto-oncogene): Noonan syndrome (ORPHA:648, occasional)
- RRAS (RAS related): Noonan syndrome (ORPHA:648, occasional)
- RAF1 (Raf-1 proto-oncogene, serine/threonine kinase): Noonan syndrome (ORPHA:648, occasional)
- NRAS (NRAS proto-oncogene, GTPase): Noonan syndrome (ORPHA:648, occasional)
- BRAF (B-Raf proto-oncogene, serine/threonine kinase): Noonan syndrome (ORPHA:648, occasional)
- KRAS (KRas proto-oncogene, GTPase): Noonan syndrome (ORPHA:648, occasional)
- RBM8A (RNA binding motif protein 8A): thrombocytopenia-absent radius syndrome (OMIM:274000, 1/34)
- SPRED2 (sprouty related EVH1 domain containing 2): Noonan syndrome (ORPHA:648, occasional)
- B9D1 (B9 domain containing 1): Joubert syndrome 27 (OMIM:617120, 1/2)
- PTPN11 (protein tyrosine phosphatase non-receptor type 11): Noonan syndrome (ORPHA:648, occasional)
- ZMYM3 (zinc finger MYM-type containing 3): intellectual developmental disorder, X-linked 112 (OMIM:301111, 1/1)
- SRCAP (Snf2 related CREBBP activator protein): Floating-Harbor syndrome (ORPHA:2044, occasional)
- DYRK1A (dual specificity tyrosine phosphorylation regulated kinase 1A): DYRK1A-related intellectual disability syndrome due to 21q22.13q22.2 microdeletion (ORPHA:268261, occasional)
- IFT56 (intraflagellar transport 56): biliary, renal, neurologic, and skeletal syndrome (OMIM:619534, 1/6)
- RIT1 (Ras like without CAAX 1): Noonan syndrome (ORPHA:648, occasional)
- WDR83OS (WD repeat domain 83 opposite strand): neurodevelopmental disorder with variable familial hypercholanemia (OMIM:621016, 1/8)
- RRAS2 (RAS related 2): Noonan syndrome (ORPHA:648, occasional)
- POR (cytochrome p450 oxidoreductase): Congenital adrenal hyperplasia due to cytochrome P450 oxidoreductase deficiency (ORPHA:95699, very rare)
- SCARF2 (scavenger receptor class F member 2): van den Ende-Gupta syndrome (OMIM:600920, 1/4)

Further genes annotated to more specific terms (272):
CHRNA3, CTNNB1, ACTG1, G6PC3, APC, SETBP1, TBC1D20, WDR35, ERCC8, PIGW, KIAA0753, COG7, SALL4, MYOD1, CA2, LMNB1, FGFR1, IFT172, NSD1, PDPN, FBXL4, ARL6, MED11, SPART, ARPC4,
ERI1, NPHP1, TRRAP, TBX15, BCKDK, POLR1A, NBN, OTUD5, DDB1, NFIA, PAX7, ALG9, BBS12, CCDC22, PORCN, REL, PRKCZ, MASP1, PEX5, SOX9, PEX3, RAD51C, SPEN, NRIP1, ROR2,
FAM20C, PEX6, ATN1, PEX1, PEX14, MAU2, PEX12, GREB1L, GNB1, B3GALT6, OFD1, CPT2, KAT6B, SCAF4, RFX7, WNT5A, EBP, POLE, DYNC2I1, PEX16, HLA-DPB1, PEX2, PIEZO2, TBC1D24, ARNT2,
NCAPG2, XPO1, CCBE1, SHH, NDUFAF3, CREBBP, FOCAD, PGAP2, ARL3, CENPF, ACTG2, RORA, TOGARAM1, LTBP4, NIPBL, CAMK2A, PTPN22, CFAP418, MIA3, SIX1, GRIA3, MMP23B, DYNC2H1, LUZP1, PLD1,
POLR3A, ITGA6, PGAP3, ERBB3, MBTPS2, PRTN3, APC2, HLA-DPA1, MAP3K7, VPS35L, MAP2K2, LAMB3, FGFR3, PRDM16, EP300, PIGY, CHRM3, STRA6, RBM10, GPC3, EHMT1, UBR1, B3GLCT, BBS5, MID1,
IFT80, LZTFL1, BCL11A, PEX13, SCLT1, PTBP1, MAP2K1, NSDHL, HOXD13, KDM6A, LRIG2, SIX5, FLNA, TRIM32, ACTB, BCOR, PIGL, ERCC6, ATP7A, BBS10, MKS1, IFT74, UBE4B, B4GAT1, BBS7,
BBS9, EN1, KANSL1, WASHC5, USP9X, RNU4ATAC, ATP6V1B2, GABRD, NAA10, HOXA13, COG1, TFAP2A, HDAC4, BAP1, TTC8, LMOD1, PEX19, LAMA3, MED16, HPSE2, MYMX, PIGO, RAB18, PLEC, LAMC2,
DVL1, PEX10, DYNC2I2, KMT2D, PIGA, RECQL4, EYA1, ATRX, GEMIN4, PIGN, NF1, CASZ1, UGGT1, RTL1, WLS, RAB23, BBS4, ZMYM2, RAB3GAP2, CCNQ, ZFX, CIROZ, CEP19, NXN, FGF10,
HYLS1, YY1, MYCN, BNC2, MKKS, PGM1, SCAPER, CACHD1, IFT27, DPYSL5, FGFR2, SEMA3E, CD81, BBS1, WDPCP, AMOTL1, RAB3GAP1, SGSM3, IPO8, DLG5, PSKH1, JKAMP, DHCR7, TASP1, GLI3,
EMILIN1, ZIC3, CEP290, GPC4, CRTAP, ARID1B, TP63, PPFIA3, CHD7, TBX18, XDH, DLK1, BRF1, WBP4, HSPG2, COL18A1, LRRC7, PPP3CA, TAPT1, CHST14, SKI, BBIP1, MED12, CDKN1C, ITGB4,
SOX17, WFS1, KCNAB2, PIGV, TOP2B, PEX26, MEG3, FLI1, TBX1, CDC42, GATA3, ZEB2, SDCCAG8, MYMK, DSE, DDX6, MED25, KAT6A, IARS1, PEX11B, CTLA4, RERE
